Organism: Xenopus tropicalis
Source: Gene Ontology annotations
Aspect: biological process
Evidence codes: IBA biological aspect of ancestor

Genes annotated directly: involved in, IBA (6):
- ntf4 (neurotrophin 4)
- ngf
- kidins220 (kinase D-interacting substrate 220kDa)
- ppip5k1 (diphosphoinositol pentakisphosphate kinase 1)
- ntrk1 (neurotrophic receptor tyrosine kinase 1)
- bdnf (brain-derived neurotrophic factor)

GO term: nerve growth factor signaling pathway
The series of molecular signals initiated by nerve growth factor (NGF) binding to its receptor on the surface of a target cell, and ending with the regulation of a downstream cellular process, e.g. transcription.
Identifier: GO:0038180
Synonyms: nerve growth factor signalling pathway; NGF signaling pathway
Parent terms: is a neurotrophin signaling pathway; part of cellular response to nerve growth factor stimulus
